# adrenal gland disease

Organism: Homo sapiens
Source: DISEASES (Jensen lab), knowledge channel; confidence from 1 to 5

An endocrine system disease that is located in the adrenal gland.

Genes annotated directly: confidence 5, MedlinePlus (14):
APC CYP11B2 FH MEN1 ARMC5 GNAS PDE11A MRAP NNT SERPINA6 NR0B1 TXNRD2 MCM4 MC2R

Further genes annotated to more specific terms (18):
PRKACA, AIP, CDKN1C, ACOX1, KDM1A, AAAS, ABCD1, CLCNKA, CLCNKB, MAGED2, SLC12A1, PDE8B, KCNJ1, USP8, PRKAR1A, TRAPPC11, GMPPA, BSND

Identifier: DOID:9553
Synonyms: adrenal gland diseases
Parent terms: is a endocrine system disease
Child terms with annotated genes: familial glucocorticoid deficiency (5); corticosteroid-binding globulin deficiency (1); adrenal cortex disease (20); Adrenal Insufficiency (8)
